MIR1888
Arabidopsis thaliana, miEAA, miRBase Family precursor

microRNAs (2):
ath-MIR1888a, ath-MIR1888b
